microRNA set: hemidesmosome assembly (GO:0031581)
Species: Mus musculus
Database: miEAA, GO Annotations indirect mature

microRNAs (10):
- mmu-miR-124-3p
- mmu-miR-129-5p
- mmu-miR-149-5p
- mmu-miR-1931
- mmu-miR-1949
- mmu-miR-24-3p
- mmu-miR-409-5p
- mmu-miR-450b-5p
- mmu-miR-5098
- mmu-miR-541-5p
